translation regulator activity
Homo sapiens, Gene Ontology annotations

Any molecular function involved in the regulation of initiation, activation, perpetuation, repression or termination of polypeptide synthesis at the ribosome.

Identifier: GO:0045182
Parent terms: is a molecular_function
Child terms with annotated genes: translation activator activity (14); translation repressor activity (35)
Aspect: molecular function
Evidence codes: IBA biological aspect of ancestor; IDA direct assay; IEA electronic annotation; IMP mutant phenotype; ISS sequence or structural similarity; NAS non-traceable author statement

Genes annotated directly (11):
- PRRC2A (proline rich coiled-coil 2A): enables, IMP PMID:36869665; ISS; IEA
- RPL10 (ribosomal protein L10): enables, IMP PMID:26290468
- PRRC2C (proline rich coiled-coil 2C): enables, IMP PMID:36869665
- PRKCH (protein kinase C eta): enables, IDA PMID:19797084
- IGF2BP1 (insulin like growth factor 2 mRNA binding protein 1): enables, IDA PMID:9891060
- IGF2BP2 (insulin like growth factor 2 mRNA binding protein 2): enables, IEA; ISS PMID:9891060
- PRRC2B (proline rich coiled-coil 2B): enables, IMP PMID:36869665; IMP PMID:37125639
- HHEX (hematopoietically expressed homeobox): enables, IDA (has input EIF4E) PMID:12554669
- NEURL1 (neuralized E3 ubiquitin protein ligase 1): enables, ISS; IEA
- EIF2AK3 (eukaryotic translation initiation factor 2 alpha kinase 3): enables, ISS (has input EIF2S1; part of regulation of translation initiation in response to endoplasmic reticulum stress)
- IGF2BP3 (insulin like growth factor 2 mRNA binding protein 3): enables, ISS PMID:9891060

Genes annotated directly: enables, IEA (6):
- AIRE (autoimmune regulator)
- CPEB4 (cytoplasmic polyadenylation element binding protein 4)
- CPEB2 (cytoplasmic polyadenylation element binding protein 2)
- CPEB1 (cytoplasmic polyadenylation element binding protein 1)
- CPEB3 (cytoplasmic polyadenylation element binding protein 3)
- RACK1 (receptor for activated C kinase 1)

Genes annotated directly: enables, IBA (5):
- ZCCHC13 (zinc finger CCHC-type containing 13)
- FMR1 (fragile X messenger ribonucleoprotein 1)
- FXR1 (FMR1 autosomal homolog 1)
- FXR2 (FMR1 autosomal homolog 2)
- CNBP (CCHC-type zinc finger nucleic acid binding protein)

Complexes and other annotated entities (6):
- 28S mitochondrial small ribosomal subunit: enables, NAS PMID:27023846
- 39S mitochondrial large ribosomal subunit: enables, NAS PMID:27023846
- 40S cytosolic small ribosomal subunit: enables, NAS PMID:25901680
- 60S cytosolic large ribosomal subunit: enables, NAS PMID:25901680
- 60S cytosolic large ribosomal subunit, striated muscle variant: enables, NAS PMID:25901680
- eIF4E-CYFIP1-FMRP translational repressor complex: enables, NAS PMID:18805096

Further genes annotated to more specific terms (44):
- SAMD4A (sterile alpha motif domain containing 4A)
- ABCF1 (ATP binding cassette subfamily F member 1)
- IREB2 (iron responsive element binding protein 2)
- C8orf88 (chromosome 8 open reading frame 88)
- DHFR (dihydrofolate reductase)
- PAIP2B (poly(A) binding protein interacting protein 2B)
- LARP1 (La ribonucleoprotein 1, translational regulator)
- DAPL1 (death associated protein like 1)
- DAZL (deleted in azoospermia like)
- DAZ2 (deleted in azoospermia 2)
- EIF4EBP2 (eukaryotic translation initiation factor 4E binding protein 2)
- ZFP36 (ZFP36 zinc finger CCCH-type)
- CELF4 (CUGBP Elav-like family member 4)
- CIRBP (cold inducible RNA binding protein)
- GIGYF2 (GRB10 interacting GYF protein 2)
- SERBP1 (SERPINE1 mRNA binding protein 1)
- DAZ4 (deleted in azoospermia 4)
- ACO1 (aconitase 1)
- ZFP36L2 (ZFP36 like 2 zinc finger CCCH-type)
- DAZ1 (deleted in azoospermia 1)
- DHX29 (DExH-box helicase 29)
- CYFIP1 (cytoplasmic FMR1 interacting protein 1)
- CTIF (cap binding complex dependent translation initiation factor)
- SAMD4B (sterile alpha motif domain containing 4B)
- DAZ3 (deleted in azoospermia 3)
- SHMT1 (serine hydroxymethyltransferase 1)
- ZNF540 (zinc finger protein 540)
- ZFP36L1 (ZFP36 like 1 zinc finger CCCH-type)
- TYMS (thymidylate synthetase)
- RPS27L (ribosomal protein S27 like)
- IFRD2 (interferon related developmental regulator 2)
- TRIM71 (tripartite motif containing 71)
- PURB (purine rich element binding protein B)
- CELF1 (CUGBP Elav-like family member 1)
- EIF4EBP1 (eukaryotic translation initiation factor 4E binding protein 1)
- EIF4EBP3 (eukaryotic translation initiation factor 4E binding protein 3)
- NANOS1 (nanos C2HC-type zinc finger 1)
- MIF4GD (MIF4G domain containing)
- BOLL (boule RNA binding protein)
- PAIP1 (poly(A) binding protein interacting protein 1)
- RARA (retinoic acid receptor alpha)
- PABPC1 (poly(A) binding protein cytoplasmic 1)
- PURA (purine rich element binding protein A)
- PAIP2 (poly(A) binding protein interacting protein 2)
